Gene set: synaptic vesicle
Organism: Homo sapiens
Source: Harmonizome dataset LOCATE Curated Protein Localization Annotations
Set type: cellular component
Association: protein-cellular component associations from low-throughput or high-throughput protein localization assays
Measurement: association by data aggregation
A secretory organelle, some 50 nm in diameter, of presynaptic nerve terminals; accumulates in high concentrations of neurotransmitters and secretes these into the synaptic cleft by fusion with the 'active zone' of the presynaptic plasma membrane. (Gene Ontology, GO_0008021)
Link: http://locate.imb.uq.edu.au/searchpages/HumanGO:0008021.shtml

Genes (26):
- CADPS2 (calcium dependent secretion activator 2)
- GRM8 (glutamate metabotropic receptor 8)
- SLC17A6 (solute carrier family 17 member 6)
- RAB3C (RAB3C, member RAS oncogene family)
- CSNK1A1 (casein kinase 1 alpha 1)
- SYT5 (synaptotagmin 5)
- MAP6 (microtubule associated protein 6)
- SYN2 (synapsin II)
- RAB3A (RAB3A, member RAS oncogene family)
- SYT1 (synaptotagmin 1)
- SCAMP5 (secretory carrier membrane protein 5)
- SYN3 (synapsin III)
- TRPV1 (transient receptor potential cation channel subfamily V member 1)
- SYT7 (synaptotagmin 7)
- SYNJ1 (synaptojanin 1)
- SVOP (SV2 related protein)
- SEPTIN5 (septin 5)
- DPYSL3 (dihydropyrimidinase like 3)
- SYNGR3 (synaptogyrin 3)
- DTNBP1 (dystrobrevin binding protein 1)
- VAMP7 (vesicle associated membrane protein 7)
- RPH3A (rabphilin 3A)
- SCAMP1 (secretory carrier membrane protein 1)
- RAB3B (RAB3B, member RAS oncogene family)
- SV2C (synaptic vesicle glycoprotein 2C)
- VAMP1 (vesicle associated membrane protein 1)
